Relations of Homo sapiens DRC1 in curated interaction databases, through Pathway Commons

DRC1 interacts with ALDOA (IntAct/BioGRID) [PMID 26496610]; GSK3A (IntAct/BioGRID) [PMID 30824926]; MRE11 (BioGRID) [PMID 26344197]; ZNFX1 (IntAct/BioGRID) [PMID 26496610].
DRC1 is in a complex with CCDC65 (IntAct) [PMID 14681455, 37258679]; DRC3 (IntAct) [PMID 14681455, 37258679]; DRC7 (IntAct) [PMID 14681455, 37258679]; EFCAB2 (IntAct) [PMID 14681455, 37258679]; FBXL13 (IntAct) [PMID 14681455, 37258679]; GAS8 (IntAct) [PMID 14681455, 37258679]; IQCA1 (IntAct) [PMID 14681455, 37258679]; IQCD (IntAct) [PMID 14681455, 37258679]; IQCG (IntAct) [PMID 14681455, 37258679]; TCTE1 (IntAct) [PMID 14681455, 37258679].